Gene set: aplasia/hypoplasia of the middle phalanx of the 5th finger
Species: Homo sapiens
Database: Harmonizome dataset HPO Gene-Disease Associations
Description: Absence or underdevelopment (hypoplasia) of the middle phalanx of the little (5th) finger. (Human Phenotype Ontology, HP_0009161)
Link: http://compbio.charite.de/hpoweb/showterm?id=HP:0009161
Set type: phenotype
Association: gene-phenotype associations by mapping disease genes to disease phenotypes
Measurement: association by data aggregation

Genes (12):
BMP2 BMPR1B GATA1 GDF5 GJA1 H19 HOXD13 MYCN RBBP8 ROR2 RUNX2 WNT5A
